Set: POLR2A_HepG2_hg19_6 (part 1 of 2)
Species: Homo sapiens
Database: Harmonizome dataset ENCODE Transcription Factor Binding Site Profiles
Set type: transcription factor binding site profile
Association: gene-transcription factor binding site profile associations by binding of transcription factor near transcription start site of gene in cell line
Measurement: transcription factor DNA-binding by ChIP-seq

Genes (3496):
A2M, AAA1, AAAS, AARS1, AARS2, AASDH, ABCA1, ABCA11P, ABCA7, ABCB6, ABCC10, ABCD4, ABCE1, ABHD12, ABHD17B, ABHD18, ABHD5, ABI1, ABT1, ABTB2, ACAA1, ACAA2, ACAD10, ACAD9, ACADM,
ACADSB, ACADVL, ACAT1, ACAT2, ACBD3, ACIN1, ACOT1, ACOT13, ACOT2, ACOT8, ACOX1, ACP1, ACSL3, ACTB, ACTG1, ACTL6A, ACTMAP, ACTN1, ACTN4, ACTR1B, ACTR2, ACTR3, ACTR3C, ACYP2, ADAM17,
ADAM9, ADARB1, ADAT1, ADAT2, ADCK5, ADD3, ADGRA3, ADGRF3, ADH5, ADHFE1, ADI1, ADK, ADM, ADPGK, ADPRM, ADPRS, ADSL, AFF4, AFG1L, AFG3L2, AFMID, AGA, AGBL5, AGMAT, AGO3,
AGPAT5, AGT, AHR, AHSA2P, AIG1, AIMP1, AIMP2, AJUBA, AK3, AKAP1, AKAP7, AKAP8L, AKR1A1, AKR1C1, AKT1S1, ALAS1, ALB, ALDH16A1, ALDH7A1, ALG1, ALG12, ALG2, ALG3, ALG5, ALG8,
ALKBH2, ALKBH5, AMACR, AMD1, AMOTL2, AMZ2, ANAPC1, ANAPC10, ANAPC13, ANAPC15, ANAPC16, ANAPC2, ANGPTL8, ANKHD1, ANKHD1-EIF4EBP3, ANKMY2, ANKRA2, ANKRD11, ANKRD13D, ANKRD16, ANKRD17, ANKRD18A, ANKRD26, ANKRD37, ANKRD39,
ANKS1A, ANKZF1, ANLN, ANP32B, ANP32E, ANTKMT, ANXA4, ANXA5, ANXA7, AP1AR, AP1G1, AP2S1, AP3B1, AP3M1, AP3S1, AP4M1, AP4S1, AP5M1, AP5S1, APBA3, APEH, APEX1, APLP2, APMAP, APOA1,
APOA2, APOB, APOE, APOM, APRT, AQP11, AQR, ARF1, ARF4, ARF6, ARFGEF2, ARFIP2, ARHGAP12, ARHGAP21, ARHGAP26, ARHGAP27, ARHGAP29, ARHGAP5, ARHGAP5-AS1, ARHGEF17, ARID1A, ARID4A, ARID4B, ARIH1, ARL15,
ARL4A, ARL4D, ARL5A, ARL5B, ARL6IP1, ARL6IP6, ARMC1, ARMC5, ARMH3, ARPC5L, ARRB2, ARRDC3, ARSB, ARSD, ART5, ASAH1, ASB16-AS1, ASCC1, ASF1A, ASF1B, ASH1L, ASH2L, ASL, ASPH, ASXL1,
ASXL2, ATAD2B, ATE1, ATF1, ATF2, ATF4, ATF5, ATF7IP2, ATG10, ATG12, ATG16L1, ATG16L2, ATG3, ATG4B, ATG5, ATG9A, ATL2, ATM, ATOX1, ATP11A, ATP1A1, ATP1B1, ATP1B3, ATP23, ATP2A2,
ATP5F1B, ATP5F1E, ATP5IF1, ATP5MF, ATP5MF-PTCD1, ATP5PD, ATP5PF, ATP6V0A2, ATP6V0C, ATP6V1A, ATP6V1B2, ATP6V1D, ATP6V1G1, ATPSCKMT, ATR, ATRAID, ATRIP, ATRN, ATXN1, ATXN1L, ATXN2L, ATXN7L1, AUP1, AURKA, AVEN,
AVL9, AVPI1, AXIN2, AZIN1, B2M, B3GALNT2, B3GALT4, B4GALT3, B4GALT4, BACC1, BAG2, BAG3, BAG4, BAIAP2, BAMBI, BANP, BAZ1A, BAZ2B, BCL2L11, BCL2L13, BCL2L2, BCL2L2-PABPN1, BCL6, BCL7B, BCLAF1,
BDNF-AS, BECN1, BFAR, BHLHE40, BIRC6, BKGD, BLCAP, BLM, BLOC1S5, BLOC1S5-TXNDC5, BLOC1S6, BMP2K, BMPR1A, BMPR2, BMS1, BNIP3, BOLA3, BOLA3-DT, BORCS5, BORCS8, BORCS8-MEF2B, BPHL, BPIFB2, BRAP, BRCA1,
BRCA2, BRD8, BRI3, BRIP1, BRK1, BRMS1, BRMS1L, BRPF3, BSDC1, BSG, BST2, BTAF1, BTBD1, BTBD19, BTD, BTF3, BTF3L4, BTG1, BTG2, BUD31, BYSL, BZW1, BZW2, C11orf24, C11orf58,
C11orf65, C11orf71, C12orf57, C14orf119, C15orf61, C16orf46, C16orf95, C18ORF21, C18orf32, C19orf48P, C1D, C1GALT1, C1orf122, C1orf174, C1orf50, C1RL, C1RL-AS1, C22orf39, C2orf15, C2orf42, C2orf69, C2orf76, C3, C5orf15, C5orf24,
C6orf120, C8orf44, C8orf44-SGK3, C9orf43, C9orf85, CA5BP1, CAAP1, CABIN1, CACFD1, CACYBP, CADM1, CAGE1, CAHM, CALM1, CALM2, CALR, CALU, CAMK2D, CAMK2N1, CAMKMT, CAND1, CANX, CAP1, CAPN10, CAPRIN1,
CARF, CARHSP1, CARNMT1, CARS2, CASC3, CASD1, CASP3, CATSPER2P1, CATSPERD, CBFA2T2, CBFB, CBLL1, CBLN3, CBR4, CBX3, CBX3P2, CBX4, CBX5, CCDC107, CCDC134, CCDC137, CCDC163, CCDC18, CCDC43, CCDC47,
CCDC59, CCDC6, CCDC66, CCDC82, CCDC90B, CCL20, CCN1, CCN2, CCNC, CCND1, CCND3, CCNE2, CCNG1, CCNI, CCNJ, CCNL1, CCNT2, CCNYL1, CCT2, CCT4, CCT5, CCT6A, CCT6B, CCT7, CCT8,
CD164, CD2AP, CD320, CD68, CD74, CDC25C, CDC26, CDC37L1, CDC5L, CDC6, CDCA3, CDIP1, CDK12, CDK13, CDK19, CDK2AP2, CDKN1A, CDKN1B, CDKN2AIP, CDNF, CDR2, CDV3, CEBPA, CEBPB, CEBPZ,
CELSR3, CEMIP2, CENPC, CENPK, CENPN, CENPO, CENPP, CENPT, CENPU, CEP120, CEP170, CEP192, CEP20, CEP250, CEP43, CEP57, CEP57L1, CEP63, CEP68, CEP76, CEP95, CERS6, CETN3, CFAP20, CFAP410,
CFAP97D1, CFDP1, CFL1, CFLAR, CHAC2, CHCHD5, CHCHD7, CHD2, CHDH, CHKA, CHMP1B, CHMP4A, CHPT1, CHRAC1, CHST13, CHTF8, CHTOP, CIP2A, CIRBP, CIRBP-AS1, CISD2, CITED2, CITED4, CKAP2, CKLF,
CKLF-CMTM1, CKS1B, CKS2, CLASP1, CLCC1, CLCN2, CLCN6, CLDN4, CLHC1, CLK1, CLN5, CLNS1A, CLSPN, CLTA, CLTC, CLU, CLUHP3, CMC1, CMC2, CMPK1, CMTM7, CNBP, CNDP2, CNKSR3, CNN3,
CNNM4, CNOT1, CNOT11, CNOT7, CNOT8, CNOT9, CNP, CNPPD1, CNPY2, COA4, COA5, COA6, COASY, COG1, COG4, COG5, COG8, COP1, COPA, COPB1, COPB2, COPE, COPG1, COPS3, COPS8,
COQ10B, COQ6, COQ7, COQ8A, CORO1C, COX11, COX18, COX20, COX4I1, COX5B, COX7A2L, COXFA4, CPAP, CPEB2, CPNE1, CPPED1, CPSF7, CRADD, CRAT, CRCP, CREB1, CREB3, CREBZF, CRELD2, CREM,
CRIM1, CRIP1, CRIPT, CRK, CRLS1, CSDE1, CSE1L, CSKMT, CSNK1A1, CSNK1G3, CSNK2A1, CSRNP1, CSRNP2, CST3, CSTF1, CTBS, CTCF, CTDSP1, CTDSPL2, CTH, CTNNB1, CTNS, CTPS1, CTR9, CTSA,
CTSB, CUL3, CUL5, CUL9, CWC25, CX3CL1, CXADR, CYB561A3, CYB5D1, CYB5D2, CYB5R5, CYBA, CYCS, CYP20A1, CYP51A1, CZIB, D2HGDH, DAAM1, DAG1, DALRD3, DANCR, DARS1, DBF4, DBI, DCAF11,
DCAF13, DCAF16, DCAF17, DCAF6, DCAF8, DCAKD, DCBLD1, DCBLD2, DCP1A, DCP2, DCPH1, DCPS, DCTN5, DCTN6, DCUN1D3, DCXR, DDIT3, DDIT4, DDRGK1, DDX1, DDX19A, DDX27, DDX28, DDX39B, DDX3X,
DDX42, DDX46, DDX49, DDX5, DDX50, DDX54, DDX56, DDX6, DENND1A, DEPDC1B, DEPDC5, DEPP1, DERL2, DESI1, DGAT1, DHCR24, DHFR, DHODH, DHPS, DHRS1, DHRS3, DHRS4, DHRS4-AS1, DHX38, DHX9,
DIABLO, DIDO1, DIMT1, DIP2A, DIPK2A, DLEU1, DLEU2, DLG4, DMAC2L, DMTF1, DMXL1, DNAAF19, DNAAF2, DNAJA1, DNAJA2, DNAJA3, DNAJB1, DNAJB11, DNAJB4, DNAJB9, DNAJC10, DNAJC14, DNAJC22, DNAJC25, DNAJC25-GNG10,
DNAJC27, DNAJC27-AS1, DNAJC3, DNAJC9, DNAJC9-AS1, DNM1L, DNPEP, DNTTIP2, DOLK, DORIP1, DPEP2, DPH3, DPM1, DPP4, DPP8, DPY19L3, DPY19L4, DPY30, DR1, DRC10, DRC8, DRG1, DSE, DSN1, DSP,
DTD2, DTL, DTYMK, DUS2, DUS4L, DUSP1, DUSP10, DUSP16, DUSP28, DUSP3, DUSP6, DYNC1H1, DYNC1LI1, DYNLT2, DYNLT4, DZANK1, DZIP3, E2F3, E4F1, EAF2, EAPP, EARS2, ECD, ECE2, ECHDC1,
EDEM1, EDF1, EDRF1, EEA1, EED, EEF1A1, EEF1AKMT1, EEF1AKMT3, EEF1B2, EEF1D, EEF1E1, EEF1E1-BLOC1S5, EEF1G, EEF2, EFCAB11, EFNA1, EFNB1, EFTUD2, EGR1, EHD1, EHHADH, EIF1, EIF1AX, EIF1B, EIF2A,
EIF2AK1, EIF2AK3, EIF2B1, EIF2B4, EIF2S1, EIF2S2, EIF3A, EIF3J, EIF3L, EIF4A1, EIF4A2, EIF4A3, EIF4B, EIF4E, EIF4E2, EIF4EBP1, EIF4G1, EIF4G2, EIF5, EIF5A, EIF5B, EIF6, ELAC1, ELF3, ELK4,
ELL2, ELMOD2, ELMOD3, ELOF1, ELP4, EMC1, EMC2, EMC4, EMC6, EMC7, EMC8, EMC9, EME1, EME2, EMG1, EMSY, ENC1, ENDOG, ENKUR, ENO1, ENO1-AS1, ENOPH1, ENY2, EP400P1, EPAS1,
EPB41L2, EPB41L4A-AS1, EPB41L5, EPC1, EPCIP-AS1, EPHA2, EPM2A, EPM2AIP1, EPOP, EPS8, ERAP1, ERBIN, ERC1, ERCC1, ERCC3, ERCC5, ERCC6L2, ERCC6L2-AS1, ERF, ERGIC3, ERH, ERI2, ERMARD, ERN1, ERP29,
ERP44, ERRFI1, ERV3-1, ESCO1, ESD, ESF1, ESRP2, ESYT2, ETF1, ETFA, ETFB, ETNK1, ETS2, ETV4, ETV5, EVA1B, EXOC5, EXOSC6, EXOSC8, EXT1, EXTL2, EZH2, EZR, FABP1, FABP5,
FADD, FADS1, FAF1, FAHD2A, FAM114A2, FAM117A, FAM120B, FAM133B, FAM149B1, FAM161A, FAM161B, FAM168B, FAM174C, FAM177A1, FAM201A, FAM216A, FAM222A, FAM53C, FAM76B, FAM91A1, FANCA, FANCC, FANCF, FANCL, FANCM,
FARP2, FARS2, FARSB, FASN, FASTKD4, FAU, FBH1, FBXL12, FBXL17, FBXO22, FBXO24, FBXO30, FBXO31, FBXO33, FBXO38, FBXO5, FBXW7, FDFT1, FDXR, FEM1B, FEM1C, FEN1, FERMT1, FERMT2, FGD6,
FGFR1, FGFR1OP2, FGFR3, FGFR4, FGG, FHIP1A, FIGN, FKBP3, FKBP9, FLII, FLJ13224, FLJ37035, FLJ42351, FMC1, FMNL2, FN1, FNBP4, FNDC3A, FNIP1, FNTB, FOS, FOSB, FOSL1, FOSL2, FOXA1,
FOXA2, FOXO3, FOXQ1, FOXRED1, FRG1BP, FRYL, FSCN1, FTCD, FTH1, FTL, FTSJ3, FUBP1, FUCA2, FUS, FXN, FYRD1, FZD4, FZD5, G2E3, G3BP1, G3BP2, G6PC3, GABPA, GABPB1, GABPB1-IT1,
GADD45A, GADD45B, GALE, GAN, GANAB, GANC, GAPDH, GARS1, GART, GAS5, GATC, GATD3, GBE1, GBF1, GCAT, GCC2, GCFC2, GCH1, GCHFR, GCLC, GCN1, GDF15, GDF9, GDI2, GEMIN8P4,
GEN1, GFPT1, GFUS, GGA2, GGA3, GGCT, GGCX, GGNBP2, GGPS1, GID8, GIGYF2, GIN1, GINS1, GINS4, GLA, GLB1L, GLDC, GLG1, GLMN, GLO1, GLRX5, GLS, GLUD1, GLUL, GLYR1,
GMDS, GMEB2, GMNN, GMPPA, GMPR2, GMPS, GNAI3, GNB1L, GNG4, GNL3, GNPNAT1, GOLGA1, GOLGA4, GOLGB1, GOPC, GORAB, GORASP2, GOSR2, GOT1, GPALPP1, GPATCH3, GPBP1L1, GPHN, GPN3, GPRC5C,
GPX1, GPX2, GPX3, GPX4, GRHPR, GRK5, GRPEL1, GSAP, GSK3A, GSK3B, GSPT1, GSS, GSTA4, GSTCD, GSTT1, GSTZ1, GTF2A1, GTF2B, GTF2H1, GTF2H3, GTF2H5, GTF3C1, GTF3C2, GTPBP10, GTPBP2,
GTPBP8, GUCD1, GUF1, GYS1, H1-0, H1-10, H1-10-AS1, H1-2, H1-4, H1-5, H2AC11, H2AC13, H2AC14, H2AC15, H2AC16, H2AC17, H2AC20, H2AC21, H2AC4, H2AC6, H2AC7, H2AC8, H2AJ, H2AX, H2AZ1,
H2AZ2, H2BC11, H2BC13, H2BC14, H2BC15, H2BC17, H2BC21, H2BC3, H2BC4, H2BC5, H2BC7, H2BC8, H3-3A, H3-3B, H3C10, H3C2, H3C3, H3C4, H3P6, H4C11, H4C12, H4C16, H4C2, H4C3, H4C4,
H4C5, H4C8, HAAO, HACD2, HACL1, HADHA, HADHB, HAPSTR1, HAUS2, HBS1L, HCFC1, HCFC1R1, HCG18, HDAC4, HDHD2, HDLBP, HEATR5A, HECTD1, HECTD3, HELQ, HELZ, HERPUD1, HERPUD2, HES1, HES4,
HES6, HEXA, HEXA-AS1, HEXIM1, HEXIM2, HHEX, HIF1A, HIGD1A, HIGD2A, HINT2, HIRA, HIVEP2, HJURP, HLA-E, HM13, HMBS, HMGA1, HMGB1, HMGB2, HMGCL, HMGCR, HMGCS1, HMGXB3, HMMR, HNMT,
HNRNPA0, HNRNPA1, HNRNPA1P10, HNRNPA2B1, HNRNPA3, HNRNPAB, HNRNPC, HNRNPD, HNRNPDL, HNRNPF, HNRNPH1, HNRNPH2, HNRNPH3, HNRNPK, HNRNPLL, HNRNPU, HNRNPUL2, HNRNPUL2-BSCL2, HOMER1, HOOK3, HOXD1, HP1BP3, HPS3, HPS4, HPS5,
HS3ST3B1, HSD17B12, HSDL2, HSF2BP, HSP90AB1, HSP90B1, HSPA14, HSPA1L, HSPA4, HSPA5, HSPA8, HSPA9, HSPD1, HSPE1, HSPE1-MOB4, HSPH1, HTRA2, HYAL2, HYAL3, HYCC1, HYOU1, IARS1, IBA57, IBTK, ICAM1,
ICE1, ICE2, ICOSLG, ID1, ID2, ID3, IDE, IDH1, IDH3B, IDI1, IER2, IER3, IER5, IER5L, IFFO2, IFI30, IFIT3, IFT80, IFT88, IGF2BP1, IGF2R, IK, IKZF5, IL17RB, IL32,
IL4I1, IL7, ILF3, ILK, IMMP1L, IMMT, IMP3, IMP4, IMPA1, IMPA2, IMPDH2, ING1, ING5, INO80, INTS12, INTS13, INTS14, INTS15, INTS2, INTS5, INTS6, INTS7, INVS, IPO4, IQCB1,
IQCK, IQCN, IRAK4, IREB2, IRF1, IRF2BP2, IRF9, IRGQ, ISCA1, ISCU, ISL2, ISOC1, IST1, ITFG2, ITGA6, ITGAV, ITGB1, ITGB5, ITPR1, IVNS1ABP, IWS1, JAG1, JKAMP, JMJD6, JPT1,
JRKL, JUN, JUNB, JUND, KANSL1L, KANSL2, KARS1, KAT7, KAT8, KATNA1, KATNB1, KATNBL1, KATNIP, KAZALD1, KBTBD2, KCNQ1OT1, KCTD2, KCTD5, KCTD7, KDM3A, KDM4A, KDM4C, KDM8, KDSR, KGD4,
KHDC4, KHDRBS3, KHNYN, KIAA0319L, KIAA0753, KIAA1191, KICS2, KIF11, KIF18B, KIF1B, KIF20A, KIF20B, KIF21A, KIF27, KIF5B, KIZ, KLB, KLC1, KLC4, KLF10, KLF6, KLF7, KLF9, KLHL15, KLHL21,
KLHL27, KLHL28, KLHL7, KLHL8, KLLN, KMT2E, KMT5A, KMT5B, KNOP1, KNTC1, KPNA2, KPNA3, KPNA4, KPNB1, KRABD5, KRCC1, KRT18, KRT8, KYAT1, L2HGDH, L3HYPDH, LACTB2, LAMP2, LAMTOR1, LAMTOR2,
LAMTOR5, LANCL2, LAPTM4A, LARP1B, LARP4, LASP1, LATS1, LCAT, LCK, LCMT2, LDAH, LDHA, LDLR, LENG8, LENG9, LETMD1, LGALS3BP, LGMN, LIAS, LIME1, LIMS1, LIN7C, LINC00339, LINC00467, LINC00526,
LINC01465, LIPT1, LIPT2, LLPH, LMBR1, LMNA, LMNB1, LMO4, LNP1, LNPEP, LNX2, LOC100129361, LOC100129518, LOC100129917, LOC100131564, LOC100131655, LOC100134868, LOC100268168, LOC100288069, LOC100288846, LOC100288911, LOC100289230, LOC100289361, LOC100289511, LOC100506023,
LOC100506083, LOC100506207, LOC100506368, LOC100506548, LOC100507053, LOC100507217, LOC100507373, LOC100507557, LOC100630918, LOC148709, LOC150776, LOC256880, LOC286059, LOC339874, LOC344967, LOC440600, LOC644656, LOC645513, LOC646903, LOC652276, LOC728613, LOC729970, LOC730101, LOC81691, LOC93622,
LOH12CR2, LONP1, LPXN, LRBA, LRCH4, LRG1, LRIF1, LRP8, LRPAP1, LRPPRC, LRR1, LRRC28, LRRC40, LRRC41, LRRC57, LRRC61, LRRC8A, LRRC8D, LRSAM1, LSM1, LSM10, LSM14A, LSM3, LSM5, LSR,
LTA4H, LTAP1, LTV1, LUC7L2, LUC7L3, LYRM1, LYRM2, LYRM4, LZIC, MAD2L1, MAD2L1BP, MAF1, MAFB, MAFF, MAGOHB, MAIP1, MAK16, MALAT1, MALSU1, MAN1A1, MAN1A2, MAN2A1, MAN2C1, MANBAL, MANF,
MAP1LC3B, MAP2K3, MAP3K12, MAP3K14, MAP3K8, MAPDA, MAPK14, MAPK1IP1L, MAPK6, MAPKAPK5, MAPKAPK5-AS1, MAPRE1, MARCHF3, MARCHF6, MARCHF7, MARCKS, MARCKSL1, MARF1, MAT2A, MATCAP2, MATR3, MAU2, MAVS, MAZ, MBD3,
MBLAC2, MBNL1, MBOAT7, MBTPS1, MCCC2, MCEE, MCL1, MCM3, MCM4, MCM7, MCM8, MCUR1, MDC1, MDH1, MDM2, MDM4, MDP1, MED1, MED11, MED17, MED20, MED22, MED29, MEIG1, MEIS1,
MEPCE, MERTK, MESD, METAP1D, METAP2, METTL1, METTL16, METTL17, METTL21A, METTL22, METTL23, METTL25, METTL3, METTL8, METTL9, MEX3C, MFAP3, MFSD11, MFSD8, MGAT2, MGME1, MGMT, MGRN1, MGST3, MIA2,
MICALL2, MICU2, MIDN, MIEF2, MIF, MIIP, MIMS1, MIMT1, MIR1282, MIR1292, MIR1304, MIR148A, MIR150, MIR1539, MIR17HG, MIR1908, MIR191, MIR21, MIR22HG, MIR3153, MIR3175, MIR3184, MIR3188, MIR3189, MIR3190,
MIR3191, MIR3193, MIR320A, MIR3615, MIR3651, MIR3652, MIR3655, MIR3656, MIR3661, MIR3912, MIR3913-1, MIR3913-2, MIR3917, MIR3939, MIR423, MIR425, MIR4258, MIR4309, MIR4426, MIR4449, MIR4453, MIR4453HG, MIR4469, MIR4470, MIR4505,
MIR4515, MIR4519, MIR4522, MIR4523, MIR4647, MIR4651, MIR4727, MIR4734, MIR4738, MIR4741, MIR4754, MIR4784, MIR484, MIR611, MIR632, MIR636, MIR639, MIR659, MIR663A, MIR760, MIR933, MIRLET7I, MIS12, MITD1, MKKS,
MKNK2, MKRN2, MLEC, MLF2, MLH1, MLLT10, MLLT6, MLXIPL, MMACHC, MMADHC, MMS19, MNMIP1, MNT, MOB1A, MOB4, MOCS3, MOGAT1, MOGAT3, MOGS, MON1B, MORC2, MORC3, MORF4L2, MPC1, MPC2,
MPHOSPH10, MPHOSPH6, MPV17, MROH8, MRPL1, MRPL15, MRPL18, MRPL2, MRPL20, MRPL23-AS1, MRPL27, MRPL30, MRPL33, MRPL37, MRPL40, MRPL44, MRPL49, MRPL50, MRPL51, MRPL52, MRPL53, MRPL54, MRPL55, MRPL57, MRPL58,
MRPS10, MRPS12, MRPS15, MRPS16, MRPS18C, MRPS25, MRPS26, MRPS28, MRPS33, MRPS34, MRPS35, MRPS6, MRPS7, MRPS9, MRRF, MRTFA, MRTO4, MSH3, MSH4, MSH6, MSL2, MSMO1, MSRA, MSRB1, MST1,
MST1P2, MSX1, MTCH1, MTCH2, MTERF3, MTF2, MTFR2, MTG2, MTHFD2, MTHFR, MTHFS, MTIF2, MTIF3, MTMR9, MTRF1L, MTRFR, MTTP, MUS81, MUTYH, MVD, MXD1, MXD4, MYADM, MYC, MYD88,
MYH10, MYH7B, MYH9, MYL12A, MYL12B, MYL6, MYLIP, MYLK-AS1, MYNN, MYO19, MYO1B, MYO1E, MZT2A, MZT2B, N4BP1, N4BP2, NAA35, NAA38, NAA50, NAA80, NABP1, NACA, NAGK, NAGLU, NAGPA
